# Mercury Poisoning

Organism: Rattus norvegicus
Source: Rat Genome Database disease ontology annotations
Evidence codes: IDA direct assay; IEP expression pattern; ISO sequence orthology

Poisoning that results from chronic or acute ingestion, injection, inhalation, or skin absorption of MERCURY or MERCURY COMPOUNDS.

Genes annotated directly (5):
- Apoe (apolipoprotein E): ISO from CTD PMID:16891999
- Gpx1 (glutathione peroxidase 1): ISO PMID:18758054
- Gpx3 (glutathione peroxidase 3): IDA PMID:25975991
- Icam1 (intercellular adhesion molecule 1): IEP PMID:20508868
- Nqo1 (NAD(P)H quinone dehydrogenase 1): treatment, IEP PMID:28498799

Further genes annotated to more specific terms (3):
- Ctsb (cathepsin B)
- Jun (Jun proto-oncogene, AP-1 transcription factor subunit)
- S100b (S100 calcium binding protein B)

Identifier: DOID:9003709
Synonyms: Mercury Poisonings
Parent terms: is a Poisoning
Child terms with annotated genes: Mercury Poisoning, Nervous System (3)
